peptidyl-L-cysteine S-palmitoylation (GO:0018230)
Mus musculus, miEAA, GO Annotations indirect mature

microRNAs (54):
- mmu-miR-10a-5p
- mmu-miR-1199-5p
- mmu-miR-7a-2-3p
- mmu-miR-706
- mmu-miR-377-3p
- mmu-miR-7b-5p
- mmu-miR-301b-3p
- mmu-miR-181a-5p
- mmu-miR-3085-3p
- mmu-miR-26a-5p
- mmu-miR-669k-3p
- mmu-miR-3082-5p
- mmu-miR-466g
- mmu-miR-5135
- mmu-miR-212-5p
- mmu-miR-493-3p
- mmu-miR-362-3p
- mmu-miR-3064-5p
- mmu-miR-298-5p
- mmu-let-7b-5p
- mmu-miR-10b-5p
- mmu-miR-804
- mmu-miR-9-5p
- mmu-miR-883a-5p
- mmu-miR-15a-5p
- mmu-miR-574-5p
- mmu-miR-129-1-3p
- mmu-miR-1896
- mmu-miR-669h-3p
- mmu-miR-3104-3p
- mmu-miR-760-3p
- mmu-miR-136-5p
- mmu-miR-3089-5p
- mmu-miR-216b-5p
- mmu-miR-329-3p
- mmu-miR-709
- mmu-miR-3094-5p
- mmu-miR-665-3p
- mmu-miR-149-5p
- mmu-miR-30e-5p
- mmu-miR-139-5p
- mmu-miR-335-3p
- mmu-miR-1195
- mmu-miR-342-3p
- mmu-miR-425-5p
- mmu-miR-339-5p
- mmu-miR-3971
- mmu-miR-1843b-5p
- mmu-miR-3473c
- mmu-miR-129-2-3p
- mmu-miR-7a-1-3p
- mmu-miR-34b-5p
- mmu-miR-376c-3p
- mmu-miR-1894-5p
